Organism: Rattus norvegicus
Source: Alliance of Genome Resources disease annotations
Evidence codes: IEA electronic annotation

Associated genes (18):
- Ager (advanced glycosylation end product-specific receptor): marker via orthology, IEA based on AGER (Hsa)
- H2-m10.6l (histocompatibility 2, M region locus 10.6 like): implicated via orthology, IEA based on HLA-B (Hsa)
- Il2 (interleukin 2): implicated via orthology, IEA based on IL2 (Hsa)
- Mlx (MAX dimerization protein MLX): implicated via orthology, IEA based on MLX (Hsa)
- Mmp3 (matrix metallopeptidase 3): marker via orthology, IEA based on MMP3 (Hsa)
- Mmp9 (matrix metallopeptidase 9): marker via orthology, IEA based on MMP9 (Hsa)
- RT1-A1 (RT1 class Ia, locus A1): implicated via orthology, IEA based on HLA-B (Hsa)
- RT1-A2 (RT1 class Ia, locus A2): implicated via orthology, IEA based on HLA-B (Hsa)
- RT1-CE1 (RT1 class I, locus1): implicated via orthology, IEA based on HLA-B (Hsa)
- RT1-CE11 (RT1 class I, locus CE11): implicated via orthology, IEA based on HLA-B (Hsa)
- RT1-CE14 (RT1 class I, locus CE14): implicated via orthology, IEA based on HLA-B (Hsa)
- RT1-CE16 (RT1 class I, locus CE16): implicated via orthology, IEA based on HLA-A (Hsa), HLA-B (Hsa)
- RT1-CE2 (RT1 class I, locus CE2): implicated via orthology, IEA based on HLA-B (Hsa)
- RT1-Db1 (RT1 class II, locus Db1): implicated via orthology, IEA based on HLA-DRB1 (Hsa)
- RT1-Db2 (RT1 class II, locus Db2): implicated via orthology, IEA based on HLA-DRB1 (Hsa)
- RT1-M10-ps4 (RT1 class I, locus M10, pseudogene 4): implicated via orthology, IEA based on HLA-B (Hsa)
- RT1-M2 (RT1 class Ib, locus M2): implicated via orthology, IEA based on HLA-B (Hsa)
- RT1-S3 (RT1 class Ib, locus S3): implicated via orthology, IEA based on HLA-B (Hsa)

Disease: Takayasu's arteritis
A vasculitis that involves inflammation of the aorta that carries blood from the heart to the rest of the body.
Identifier: DOID:2508
Synonyms: aortic arch arteritis; aortitis syndrome; idiopathic aortitis; pulseless disease; Takayasu's disease; Takayasu arteritis
Parent terms: is a Aortic Arch Syndromes; is a Arteritis; is a vascular skin disease
